myoblast fusion (GO:0007520)
Danio rerio, FishEnrichr library GO Biological Process 2018

Set type: genes annotated to a Gene Ontology biological process

Genes (11):
- cav3 (caveolin 3)
- jam2a (junctional adhesion molecule 2a)
- pgam2 (phosphoglycerate mutase 2 (muscle))
- kirrel2 (kirre like nephrin family adhesion molecule 2)
- crk (CRK proto-oncogene, adaptor protein)
- dock5 (dedicator of cytokinesis 5)
- crkl (CRK like proto-oncogene, adaptor protein)
- rac1a (Rac family small GTPase 1a)
- jam3b (junctional adhesion molecule 3b)
- pgk1 (phosphoglycerate kinase 1)
- dock1 (dedicator of cytokinesis 1)
